# Ehlers-Danlos syndrome classic-like 1

Organism: Danio rerio
Source: Alliance of Genome Resources disease annotations
Evidence codes: IEA electronic annotation

An Ehlers-Danlos syndrome that is characterized by hyperextensible skin, hypermobile joints, and tissue fragility and that has material basis in omozygous or heterozygous mutation in the tenascin-XB gene (TNXB) on chromosome 6p21.

Associated genes (1):
- tnxba (tenascin XBa): implicated via orthology, IEA based on TNXB (Hsa)

Identifier: DOID:0080731
Synonyms: EDSCLL; EDS due to TNX deficiency; Ehlers-Danlos-like syndrome due to tenascin-X deficiency; Ehlers-Danlos syndrome caused by tenascin-X deficiency; Ehlers-Danlos syndrome, classic-like; Ehlers-Danlos syndrome due to tenascin-X deficiency
Parent terms: is a autosomal recessive disease; is a Ehlers-Danlos syndrome
